Organism: Homo sapiens
Source: DisGeNET, curated associations
Class: Pathologic Function

Associated genes (5):
- LEPR (leptin receptor): score 0.30; CTD; 1 papers
- PTGER2 (prostaglandin E receptor 2): score 0.30; CTD; 1 papers
- KL (klotho): score 0.30; CTD; 1 papers
- EHMT2 (euchromatic histone lysine methyltransferase 2): score 0.30; CTD; 1 papers
- TTC19 (tetratricopeptide repeat domain 19): score 0.30; CTD; 1 papers

Disease: Sterility, Reproductive
UMLS: C4074771
